# EFHC1

Organism: Homo sapiens
Source: Harmonizome dataset Pathway Commons Protein-Protein Interactions
Set type: interacting protein
Association: protein-protein associations from low-throughput or high-throughput protein-protein interaction data
Measurement: association by data aggregation

EF-hand domain (C-terminal) containing 1. This gene encodes an EF-hand-containing calcium binding protein. The encoded protein likely plays a role in calcium homeostasis. Mutations in this gene have been associated with susceptibility to juvenile myoclonic epilepsy and juvenile absence epilepsy. Alternatively spliced transcript variants have been described. [provided by RefSeq, Feb 2010] (NCBI Entrez Gene Database, 114327)

Genes (3):
CACNA1E, E2F4, TEX11

Link: http://www.ncbi.nlm.nih.gov/gene/114327
